ZNF76
Homo sapiens, miEAA, miRTarBase mature

microRNAs (16):
- hsa-miR-4701-5p
- hsa-miR-335-5p
- hsa-miR-592
- hsa-miR-588
- hsa-miR-663b
- hsa-miR-4657
- hsa-miR-4691-3p
- hsa-miR-299-3p
- hsa-miR-4491
- hsa-miR-511-3p
- hsa-miR-7108-5p
- hsa-miR-3157-5p
- hsa-miR-449b-3p
- hsa-miR-597-5p
- hsa-miR-93-5p
- hsa-miR-7159-3p
